urea transport
Mus musculus, Gene Ontology annotations

The directed movement of urea into, out of or within the cell. Urea is the water-soluble compound H2N-CO-NH2.

Identifier: GO:0015840
Parent terms: is a one-carbon compound transport; is a nitrogen compound transport
Child terms with annotated genes: urea transmembrane transport (9)
Aspect: biological process
Evidence codes: IBA biological aspect of ancestor; IDA direct assay; IMP mutant phenotype; ISO sequence orthology

Genes annotated directly (6):
- Aqp3 (aquaporin 3): acts upstream of or within, IMP (occurs in metanephros) PMID:16525162
- Aqp7 (aquaporin 7): involved in, ISO
- Aqp8 (aquaporin 8): involved in, IDA PMID:9388476
- Slc14a1 (solute carrier family 14 (urea transporter), member 1): acts upstream of or within, IMP PMID:11792714 | involved in, ISO
- Slc14a2 (solute carrier family 14 (urea transporter), member 2): involved in, ISO
- Upk3a (uroplakin 3A): acts upstream of or within, IMP (occurs in urethra epithelium) PMID:12388410 | involved in, IBA

Further genes annotated to more specific terms (4):
- Aqp9 (aquaporin 9)
- Pou3f3 (POU domain, class 3, transcription factor 3)
- Slc12a1 (solute carrier family 12, member 1)
- Umod (uromodulin)
